Organism: Xenopus tropicalis
Source: Alliance of Genome Resources disease annotations
Evidence codes: IEA electronic annotation

Associated genes (10):
- a1cf (APOBEC1 complementation factor): implicated via orthology, IEA based on A1CF (Hsa)
- abcg2 (ATP binding cassette subfamily G member 2 (Junior blood group)): implicated via orthology, IEA based on ABCG2 (Hsa)
- LOC100489735 (matrix metalloproteinase-18): marker via orthology, IEA based on MMP3 (Hsa)
- LOC100491214 (matrix metalloproteinase-18): marker via orthology, IEA based on MMP3 (Hsa)
- mmp2 (matrix metallopeptidase 2): marker via orthology, IEA based on MMP2 (Hsa)
- mmp9.2 (matrix metallopeptidase 9 gene 2): marker via orthology, IEA based on MMP9 (Hsa)
- plg (plasminogen): marker via orthology, IEA based on LPA (Hsa)
- prps1 (phosphoribosyl pyrophosphate synthetase 1): implicated via orthology, IEA based on PRPS1 (Hsa)
- trpa1 (transient receptor potential cation channel, subfamily A, member 1): implicated via orthology, IEA based on Trpa1 (Rno)
- uox (urate oxidase): implicated via orthology, IEA based on uox (Dre)

Further genes annotated to more specific terms (8):
LOC116407810, LOC116407811, LOC116407732, umod.3, LOC116407812, hprt1, LOC101731793, LOC116407809

Disease: gout
An arthritis that has material basis in uric acid crystal deposits located in joint.
Identifier: DOID:13189
Synonyms: articular gout; Gouts
Parent terms: is a purine-pyrimidine metabolic disorder; is a arthritis; is a Crystal Arthropathies
Child terms with annotated genes: autosomal dominant tubulointerstitial kidney disease 1 (7); HRPT-related hyperuricemia (1)
